positive regulation of memory T cell differentiation (GO:0043382)
Mus musculus, miEAA, GO Annotations indirect mature

microRNAs (10):
mmu-miR-342-3p, mmu-miR-467f, mmu-miR-669c-3p, mmu-miR-362-3p, mmu-miR-466f-3p, mmu-miR-377-3p, mmu-miR-7001-3p, mmu-miR-466i-3p, mmu-miR-329-3p, mmu-miR-466q
